Transcription factor: ATF2 (activating transcription factor 2)
Organism: Homo sapiens
Source: TFLink, small- and large-scale evidence (part 1 of 4)

Targets (11418):
AAAS, AACS, AAGAB, AAMDC, AAMP, AANAT, AAR2, AARS1, AARS2, AARSD1, AASDH, AASDHPPT, AASS, AATF, ABCA10, ABCA12, ABCA2, ABCA3, ABCA5, ABCA6, ABCA7, ABCA8, ABCA9, ABCB10, ABCB5,
ABCB6, ABCB8, ABCB9, ABCC10, ABCC12, ABCC3, ABCC4, ABCC5, ABCD1, ABCD2, ABCD4, ABCE1, ABCF1, ABCF2, ABCF3, ABCG1, ABHD10, ABHD11, ABHD12, ABHD13, ABHD14A, ABHD14A-ACY1, ABHD14B, ABHD16A, ABHD17B,
ABHD2, ABHD3, ABHD5, ABHD6, ABI1, ABI2, ABI3BP, ABITRAM, ABL1, ABLIM1, ABLIM2, ABLIM3, ABR, ABRACL, ABRAXAS2, ABT1, ABTB1, ABTB2, ABTB3, ACAA1, ACAA2, ACACA, ACAD10, ACAD11, ACAD8,
ACAD9, ACADM, ACADS, ACADSB, ACADVL, ACAP3, ACAT1, ACAT2, ACBD3, ACBD4, ACBD5, ACD, ACE, ACER2, ACER3, ACHE, ACIN1, ACKR2, ACKR3, ACKR5, ACLY, ACO2, ACOT11, ACOT12, ACOT7,
ACOT8, ACOX1, ACOX2, ACOX3, ACOXL, ACP1, ACP2, ACP3, ACP6, ACRBP, ACSBG2, ACSL3, ACSL4, ACSL5, ACSL6, ACSM3, ACSS1, ACSS3, ACTB, ACTBL2, ACTG1, ACTL6A, ACTL6B, ACTL7A, ACTL9,
ACTMAP, ACTN1, ACTN3, ACTN4, ACTR1A, ACTR1B, ACTR2, ACTR3, ACTR3B, ACTR3C, ACTR5, ACTR6, ACTR8, ACTRT3, ACVR1C, ACVR2B, ACY1, ACYP1, ACYP2, ADAD2, ADAM10, ADAM15, ADAM18, ADAM20, ADAM22,
ADAM23, ADAM28, ADAM29, ADAM32, ADAM9, ADAMDEC1, ADAMTS1, ADAMTS12, ADAMTS13, ADAMTS17, ADAMTS20, ADAMTS6, ADAMTS7, ADAMTS9, ADAMTSL4, ADAMTSL5, ADAP1, ADAP2, ADAR, ADARB2, ADAT1, ADAT2, ADAT3, ADCK1, ADCK5,
ADCY1, ADCY2, ADCY3, ADCY5, ADCY7, ADCY8, ADD3, ADGRB3, ADGRD1, ADGRF1, ADGRF3, ADGRG1, ADGRG2, ADGRG3, ADGRG5, ADGRG7, ADGRL1, ADGRL2, ADGRL3, ADGRV1, ADH5, ADHFE1, ADI1, ADIPOR1, ADIPOR2,
ADIRF, ADISSP, ADK, ADM, ADM2, ADNP, ADNP2, ADO, ADORA2A, ADPGK, ADPRHL1, ADPRM, ADPRS, ADRA1A, ADRM1, ADSL, ADSS1, ADSS2, AEBP2, AEN, AFAP1, AFDN, AFF1, AFF2, AFF3,
AFF4, AFG1L, AFG2A, AFG2B, AFG3L2, AFMID, AFP, AFTPH, AGA, AGAP1, AGAP2, AGAP3, AGBL2, AGBL3, AGBL5, AGFG1, AGFG2, AGGF1, AGK, AGL, AGMAT, AGO2, AGO3, AGPAT1, AGPAT3,
AGPAT4, AGPAT5, AGPS, AGRN, AGTPBP1, AGTRAP, AHCTF1, AHCY, AHCYL1, AHCYL2, AHDC1, AHI1, AHNAK, AHNAK2, AHR, AHSA1, AHSA2P, AIDA, AIF1L, AIFM1, AIFM3, AIG1, AIM2, AIMP1, AIMP2,
AIRE, AIRIM, AJM1, AJUBA, AK1, AK2, AK4, AK6, AKAP1, AKAP10, AKAP11, AKAP12, AKAP13, AKAP17A, AKAP3, AKAP5, AKAP6, AKAP7, AKAP8, AKAP8L, AKAP9, AKIP1, AKIRIN1, AKIRIN2, AKNA,
AKR1A1, AKR1B15, AKR1D1, AKT1S1, AKT2, AKT3, AKTIP, ALAD, ALAS1, ALCAM, ALDH16A1, ALDH18A1, ALDH1A1, ALDH1A2, ALDH1B1, ALDH1L1, ALDH2, ALDH3A1, ALDH3A2, ALDH4A1, ALDH5A1, ALDH6A1, ALDH7A1, ALDH9A1, ALDOA,
ALDOC, ALG1, ALG10, ALG10B, ALG12, ALG13, ALG14, ALG2, ALG3, ALG5, ALG8, ALKBH1, ALKBH2, ALKBH3, ALKBH5, ALKBH6, ALKBH7, ALMS1, ALOXE3, ALPK1, ALPK3, ALS2, ALYREF, AMACR, AMBP,
AMBRA1, AMD1, AMDHD1, AMDHD2, AMER1, AMH, AMIGO3, AMN1, AMOTL1, AMOTL2, AMPD2, AMPD3, AMT, AMZ2, ANAPC1, ANAPC10, ANAPC11, ANAPC13, ANAPC15, ANAPC16, ANAPC2, ANAPC4, ANAPC5, ANAPC7, ANG,
ANGEL2, ANGPTL2, ANGPTL6, ANGPTL8, ANK1, ANK2, ANK3, ANKAR, ANKFY1, ANKHD1, ANKHD1-EIF4EBP3, ANKIB1, ANKLE2, ANKMY2, ANKRA2, ANKRD1, ANKRD10, ANKRD11, ANKRD12, ANKRD13A, ANKRD13C, ANKRD13C-DT, ANKRD13D, ANKRD17, ANKRD22,
ANKRD23, ANKRD24, ANKRD26, ANKRD27, ANKRD28, ANKRD31, ANKRD33, ANKRD33B, ANKRD34A, ANKRD37, ANKRD40, ANKRD42, ANKRD44, ANKRD46, ANKRD49, ANKRD50, ANKRD54, ANKRD60, ANKRD65, ANKS1A, ANKS1B, ANKS4B, ANKS6, ANKUB1, ANKZF1,
ANLN, ANO10, ANO5, ANO6, ANO8, ANO9, ANP32A, ANP32B, ANP32E, ANPEP, ANTKMT, ANTXR2, ANTXRL, ANXA1, ANXA11, ANXA3, ANXA4, ANXA6, ANXA7, ANXA9, AOPEP, AOX1, AP1AR, AP1B1, AP1G1,
AP1G2, AP1M2, AP1S1, AP1S2, AP1S3, AP2A1, AP2A2, AP2B1, AP2S1, AP3B1, AP3B2, AP3D1, AP3M1, AP3M2, AP3S1, AP3S2, AP4B1, AP4E1, AP4M1, AP5M1, AP5S1, APAF1, APBA1, APBA3, APBB1,
APBB2, APBB3, APC, APCDD1, APEH, APELA, APEX1, APEX2, APH1B, API5, APIP, APLF, APLP2, APMAP, APOBEC3B, APOBEC3H, APOC3, APOE, APOL2, APOL3, APOLD1, APOM, APOO, APOOL, APPBP2,
APPL1, APPL2, APRT, APTX, AQP1, AQR, ARAF, ARAP1, ARAP3, ARB2A, AREG, AREL1, ARF1, ARF3, ARF4, ARF5, ARF6, ARFGAP2, ARFGEF2, ARFIP1, ARFIP2, ARFRP1, ARG2, ARGLU1, ARHGAP1,
ARHGAP10, ARHGAP11B, ARHGAP15, ARHGAP17, ARHGAP18, ARHGAP21, ARHGAP24, ARHGAP25, ARHGAP26, ARHGAP27, ARHGAP28, ARHGAP29, ARHGAP30, ARHGAP33, ARHGAP4, ARHGAP42, ARHGAP45, ARHGAP5, ARHGDIA, ARHGDIB, ARHGDIG, ARHGEF1, ARHGEF10, ARHGEF11, ARHGEF12,
ARHGEF17, ARHGEF19, ARHGEF25, ARHGEF28, ARHGEF37, ARHGEF38, ARHGEF39, ARHGEF7, ARHGEF9, ARID1A, ARID1B, ARID2, ARID3A, ARID3B, ARID4A, ARID4B, ARID5A, ARID5B, ARIH1, ARIH2, ARIH2OS, ARK2C, ARK2N, ARL1, ARL11,
ARL14EP, ARL14EPL, ARL15, ARL16, ARL2, ARL2-SNX15, ARL2BP, ARL3, ARL4A, ARL4D, ARL5A, ARL5B, ARL6, ARL6IP1, ARL6IP5, ARL6IP6, ARL8B, ARMC1, ARMC10, ARMC12, ARMC2, ARMC5, ARMC6, ARMC7, ARMC8,
ARMC9, ARMCX1, ARMCX3, ARMCX5, ARMH1, ARMH3, ARMH4, ARNT, ARNT2, ARPC1A, ARPC1B, ARPC2, ARPC4, ARPC4-TTLL3, ARPC5, ARPC5L, ARPP19, ARRB2, ARRDC1, ARRDC2, ARRDC3, ARRDC4, ARRDC5, ARSA, ARSB,
ARSD, ARSG, ARSK, ART4, ART5, ARV1, ARVCF, ASAH1, ASAH2B, ASAP1, ASAP2, ASAP3, ASB1, ASB11, ASB15, ASB16, ASB17, ASB2, ASB3, ASB4, ASB5, ASB6, ASB8, ASCC1, ASCC3,
ASDURF, ASF1A, ASF1B, ASGR1, ASH1L, ASH2L, ASIC1, ASIC2, ASIC3, ASL, ASMTL, ASNS, ASNSD1, ASPH, ASPHD1, ASPHD2, ASS1, ASTE1, ASTN1, ASXL1, ASXL2, ASXL3, ATAD1, ATAD2, ATAD2B,
ATAD3A, ATAD3B, ATAD5, ATAT1, ATE1, ATF1, ATF2, ATF3, ATF4, ATF5, ATF6, ATF6B, ATF7, ATF7-NPFF, ATF7IP, ATF7IP2, ATG10, ATG101, ATG12, ATG13, ATG14, ATG16L1, ATG16L2, ATG2A, ATG3,
ATG4A, ATG4B, ATG4C, ATG5, ATG7, ATG9A, ATIC, ATL1, ATL2, ATM, ATMIN, ATN1, ATOH1, ATOSA, ATOSB, ATOX1, ATP10A, ATP10B, ATP11A, ATP11B, ATP13A1, ATP13A2, ATP13A3, ATP13A4, ATP1A1,
ATP1A3, ATP1B1, ATP1B3, ATP23, ATP2A1, ATP2A2, ATP2B1, ATP2B3, ATP2B4, ATP2C1, ATP2C2, ATP5F1A, ATP5F1B, ATP5F1C, ATP5F1D, ATP5F1E, ATP5IF1, ATP5MC1, ATP5MC2, ATP5MC3, ATP5ME, ATP5MF, ATP5MF-PTCD1, ATP5MG, ATP5MJ,
ATP5MK, ATP5PB, ATP5PD, ATP5PF, ATP5PO, ATP6AP1, ATP6AP1L, ATP6AP2, ATP6V0A1, ATP6V0A2, ATP6V0B, ATP6V0C, ATP6V0D1, ATP6V0D2, ATP6V0E1, ATP6V0E2, ATP6V1A, ATP6V1B1, ATP6V1B2, ATP6V1C1, ATP6V1D, ATP6V1E1, ATP6V1E2, ATP6V1F, ATP6V1G1,
ATP6V1G2, ATP6V1G2-DDX39B, ATP6V1H, ATP7A, ATP7B, ATP8A1, ATP8B1, ATP8B3, ATP9B, ATPAF1, ATPAF2, ATPSCKMT, ATR, ATRAID, ATRN, ATRX, ATXN1, ATXN10, ATXN1L, ATXN2, ATXN2L, ATXN3, ATXN3L, ATXN7, ATXN7L1,
ATXN7L3, ATXN7L3B, AUH, AUNIP, AUP1, AURKA, AURKAIP1, AURKB, AUTS2, AVIL, AVL9, AVPI1, AVPR1A, AXDND1, AXIN2, AXL, AZI2, AZIN1, B2M, B3GALNT2, B3GALT2, B3GALT4, B3GALT6, B3GAT3, B3GLCT,
B3GNT3, B3GNT6, B3GNT7, B4GALNT1, B4GALNT4, B4GALT1, B4GALT2, B4GALT3, B4GALT4, B4GALT5, B4GALT6, B4GALT7, B4GAT1, B9D1, B9D2, BAALC, BABAM1, BABAM2, BACE2, BACH2, BAD, BAG1, BAG2, BAG4, BAG5,
BAG6, BAHCC1, BAIAP2, BAIAP2L1, BAK1, BANF1, BANK1, BANP, BAP1, BAP18, BARD1, BARHL1, BASP1, BATF, BATF2, BATF3, BAX, BAZ1A, BAZ1B, BAZ2A, BAZ2B, BBC3, BBIP1, BBLN, BBOX1,
BBS1, BBS10, BBS12, BBS2, BBS4, BBS7, BBS9, BBX, BCAM, BCAP29, BCAP31, BCAR1, BCAR3, BCAS2, BCAS3, BCAS4, BCAT1, BCAT2, BCDIN3D, BCKDHB, BCKDK, BCL10, BCL11A, BCL11B, BCL2,
BCL2A1, BCL2L1, BCL2L11, BCL2L12, BCL2L13, BCL2L2, BCL6, BCL6B, BCL7B, BCL9, BCL9L, BCLAF1, BCO2, BCS1L, BDKRB1, BDKRB2, BDNF, BDP1, BEAN1, BECN1, BEND3, BEND6, BEST1, BET1, BET1L,
BEX1, BEX3, BEX4, BFAR, BFSP1, BHLHA15, BHLHE40, BHLHE41, BICD1, BICD2, BICDL2, BICRAL, BIK, BIN1, BIN3, BIRC2, BIRC3, BIRC5, BIRC6, BIVM, BKGD, BLCAP, BLK, BLM, BLNK,
BLOC1S1, BLOC1S2, BLOC1S3, BLOC1S5, BLOC1S5-TXNDC5, BLOC1S6, BLTP1, BLTP2, BLTP3A, BLVRA, BLVRB, BLZF1, BMAL2, BMERB1, BMF, BMP1, BMP2K, BMP4, BMP7, BMPR1A, BMPR1B, BMPR2, BMS1, BNC1, BNIP1,
BNIP2, BNIP3L, BOC, BOD1, BOD1L1, BOLA1, BOLA3, BOP1, BORA, BORCS5, BORCS7, BORCS7-ASMT, BORCS8, BPGM, BPHL, BPI, BPIFB1, BPNT1, BPTF, BRAF, BRAP, BRCA1, BRCA2, BRD1, BRD10,
BRD2, BRD3, BRD4, BRD7, BRD8, BRF1, BRF2, BRI3, BRI3BP, BRICD5, BRINP1, BRIP1, BRIX1, BRK1, BRMS1, BRMS1L, BROX, BRPF1, BRPF3, BRSK1, BRSK2, BRWD1, BRWD3, BSCL2, BSDC1,
BSG, BSN, BSND, BSPRY, BSX, BTAF1, BTBD1, BTBD10, BTBD18, BTBD19, BTBD2, BTBD6, BTBD7, BTBD8, BTBD9, BTD, BTF3, BTF3L4, BTG1, BTG2, BTK, BTLA, BTN2A1, BTN2A2, BTN3A1,
BTRC, BUB1, BUB1B, BUD13, BUD23, BUD31, BYSL, BZW1, BZW2, C10orf55, C11orf24, C11orf42, C11orf52, C11orf65, C11orf68, C11orf71, C11orf96, C11orf97, C11orf98, C12orf43, C12orf56, C12orf57, C12orf60, C12orf76, C13orf46,
C14orf119, C14orf93, C15orf40, C15orf61, C16orf46, C16orf54, C16orf89, C16orf95, C17orf100, C17orf107, C17orf75, C18orf21, C18orf32, C18orf54, C19orf12, C19orf25, C19orf33, C19orf38, C19orf47, C19orf48P, C19orf53, C19orf67, C19orf73, C19orf81, C19orf84,
C1D, C1GALT1, C1orf122, C1orf159, C1orf174, C1orf185, C1orf21, C1orf210, C1orf216, C1orf232, C1orf35, C1orf50, C1orf52, C1orf56, C1orf74, C1orf87, C1orf94, C1QBP, C1QL1, C1QL2, C1QL4, C1QTNF4, C1QTNF6, C1QTNF7, C1R,
C1RL, C2, C20orf203, C20orf96, C21orf58, C21orf91, C22orf23, C22orf31, C22orf39, C22orf46P, C2CD2L, C2CD3, C2CD4A, C2CD5, C2orf42, C2orf68, C2orf69, C2orf76, C2orf81, C2orf92, C3, C3orf22, C3orf36, C3orf38, C3orf52,
C3orf85, C3orf86P, C4BPB, C4orf33, C4orf36, C4orf46, C4orf50, C4orf54, C5AR1, C5orf15, C5orf24, C5orf34, C5orf46, C5orf47, C6orf120, C6orf132, C6orf136, C6orf141, C6orf47, C6orf52, C6orf58, C6orf62, C6orf89, C7orf25, C8G,
C8orf33, C8orf44, C8orf58, C8orf76, C8orf82, C8orf88, C9, C9orf43, C9orf72, C9orf85, CA11, CA13, CA14, CA2, CA9, CAAP1, CAB39, CAB39L, CABCOCO1, CABIN1, CABLES1, CABLES2, CABP1, CABP2, CABYR,
CACFD1, CACHD1, CACNA1A, CACNA1D, CACNA1F, CACNA2D1, CACNA2D4, CACNB1, CACNB2, CACNB3, CACNG2, CACNG6, CACNG7, CACNG8, CACTIN, CACUL1, CACYBP, CAD, CADM1, CADM4, CADPS, CADPS2, CAGE1, CALCA, CALCB,
CALCOCO1, CALCOCO2, CALCR, CALCRL, CALD1, CALHM5, CALM1, CALM2, CALM3, CALML4, CALR, CALU, CAMK1, CAMK2D, CAMK2G, CAMK2N1, CAMK2N2, CAMKK1, CAMKMT, CAMLG, CAMSAP2, CAMTA1, CAMTA2, CAND1, CAND2,
CANX, CAP1, CAPG, CAPN1, CAPN10, CAPN11, CAPN13, CAPN14, CAPN15, CAPN3, CAPN5, CAPN7, CAPN8, CAPNS1, CAPRIN1, CAPRIN2, CAPS2, CAPZA1, CAPZA2, CAPZA3, CAPZB, CARD10, CARD16, CARD19, CARD8,
CARF, CARHSP1, CARINH, CARMIL1, CARNMT1, CARS1, CARS2, CASC3, CASK, CASKIN2, CASP1, CASP10, CASP2, CASP3, CASP4, CASP6, CASP8, CASP9, CASQ1, CAST, CASTOR3P, CASZ1, CATSPER1, CATSPER2, CATSPER4,
CATSPERB, CATSPERD, CATSPERE, CATSPERG, CATSPERH, CAV2, CAVIN1, CAVIN3, CBARP, CBFA2T2, CBFA2T3, CBFB, CBLB, CBLL1, CBLN3, CBR1, CBR3, CBR4, CBX1, CBX2, CBX3, CBX4, CBX5, CBX6, CBX7,
CBX8, CBY1, CBY2, CC2D2A, CC2D2B, CCAR1, CCAR2, CCBE1, CCDC102A, CCDC102B, CCDC107, CCDC117, CCDC12, CCDC120, CCDC121, CCDC122, CCDC124, CCDC125, CCDC126, CCDC127, CCDC13, CCDC134, CCDC136, CCDC138, CCDC14,
CCDC141, CCDC142, CCDC144A, CCDC146, CCDC148, CCDC149, CCDC15, CCDC150, CCDC152, CCDC157, CCDC159, CCDC163, CCDC167, CCDC169, CCDC171, CCDC172, CCDC174, CCDC175, CCDC177, CCDC18, CCDC181, CCDC183, CCDC184, CCDC188, CCDC190,
CCDC191, CCDC192, CCDC194, CCDC22, CCDC24, CCDC25, CCDC28A, CCDC28A-AS1, CCDC30, CCDC32, CCDC33, CCDC38, CCDC40, CCDC43, CCDC47, CCDC51, CCDC57, CCDC59, CCDC6, CCDC61, CCDC66, CCDC68, CCDC69, CCDC7, CCDC71,
CCDC71L, CCDC77, CCDC78, CCDC8, CCDC80, CCDC82, CCDC83, CCDC85B, CCDC85C, CCDC86, CCDC87, CCDC88A, CCDC88C, CCDC9, CCDC90B, CCDC91, CCDC92, CCDC97, CCHCR1, CCIN, CCKBR, CCL15, CCL15-CCL14, CCL17, CCL20,
CCL22, CCL25, CCL27, CCL3, CCL3L1, CCL4, CCL4L1, CCL5, CCL8, CCM2, CCN1, CCN2, CCNA1, CCNA2, CCNB1, CCNB1IP1, CCNB2, CCNC, CCND1, CCND2, CCND3, CCNDBP1, CCNF, CCNG1, CCNG2,
CCNH, CCNI, CCNI2, CCNJL, CCNK, CCNL1, CCNL2, CCNO, CCNQ, CCNT1, CCNT2, CCNYL1, CCP110, CCPG1, CCR1, CCR4, CCR5, CCR7, CCR8, CCR9, CCRL2, CCS, CCSAP, CCSER1, CCSER2,
CCT2, CCT3, CCT4, CCT5, CCT6A, CCT6B, CCT7, CCT8, CCZ1B, CD101, CD109, CD151, CD164, CD1D, CD200, CD209, CD24, CD27, CD274, CD28, CD2AP, CD2BP2, CD300LB, CD320, CD36,
CD37, CD3D, CD4, CD48, CD53, CD55, CD58, CD59, CD63, CD68, CD69, CD70, CD72, CD74, CD79A, CD81, CD82, CD83, CD86, CD8A, CD96, CD99L2, CDADC1, CDC123, CDC14B,
CDC16, CDC20, CDC23, CDC25A, CDC25B, CDC25C, CDC26, CDC27, CDC37, CDC37L1, CDC40, CDC42, CDC42BPA, CDC42BPB, CDC42BPG, CDC42EP1, CDC42EP2, CDC42EP4, CDC42SE1, CDC42SE2, CDC45, CDC50A, CDC5L, CDC73, CDCA2,
CDCA3, CDCA4, CDCA5, CDCA7L, CDCA8, CDH10, CDH11, CDH17, CDH18, CDH2, CDH23, CDH24, CDH26, CDH3, CDH5, CDHR3, CDHR4, CDIN1, CDIP1, CDIPT, CDK1, CDK10, CDK11A, CDK11B, CDK12,
CDK13, CDK16, CDK17, CDK18, CDK19, CDK2, CDK20, CDK2AP1, CDK2AP2, CDK4, CDK5, CDK5RAP1, CDK5RAP2, CDK5RAP3, CDK6, CDK7, CDK8, CDK9, CDKAL1, CDKL1, CDKL3, CDKL4, CDKL5, CDKN1A, CDKN1B,
CDKN1C, CDKN2A, CDKN2AIP, CDKN2B, CDKN2C, CDKN2D, CDKN3, CDNF, CDON, CDRT4, CDS1, CDS2, CDT1, CDV3, CDX4, CDYL, CDYL2, CEACAM1, CEACAM19, CEACAM5, CEBPA, CEBPB, CEBPD, CEBPE, CEBPG,
CEBPZ, CEBPZOS, CECR2, CELA3A, CELF1, CELF3, CELF4, CELF6, CELSR3, CEMIP2, CEMP1, CENATAC, CENPA, CENPB, CENPBD1P, CENPC, CENPE, CENPF, CENPH, CENPI, CENPK, CENPL, CENPM, CENPN, CENPO,
CENPP, CENPQ, CENPS, CENPS-CORT, CENPT, CENPU, CENPV, CENPW, CENPX, CEP104, CEP112, CEP120, CEP128, CEP131, CEP135, CEP15, CEP162, CEP164, CEP170, CEP170B, CEP192, CEP20, CEP250, CEP290, CEP295,
CEP295NL, CEP350, CEP41, CEP44, CEP57, CEP57L1, CEP63, CEP68, CEP70, CEP72, CEP76, CEP78, CEP83, CEP85, CEP85L, CEP95, CEP97, CEPT1, CER1, CERCAM, CERKL, CERS4, CERS6, CERT1, CES1,
CES3, CETN2, CETN3, CFAP119, CFAP141, CFAP20, CFAP206, CFAP20DC, CFAP210, CFAP298, CFAP298-TCP10L, CFAP36, CFAP410, CFAP418, CFAP43, CFAP44, CFAP45, CFAP52, CFAP53, CFAP54, CFAP57, CFAP58, CFAP61, CFAP65, CFAP68,
CFAP69, CFAP70, CFAP77, CFAP91, CFAP92, CFAP96, CFAP97D1, CFAP99, CFB, CFDP1, CFL1, CFLAR, CGA, CGAS, CGB1, CGB2, CGGBP1, CGN, CGNL1, CGRRF1, CH25H, CHAC1, CHAC2, CHAF1A, CHAF1B,
CHAMP1, CHAT, CHCHD1, CHCHD10, CHCHD2, CHCHD4, CHCHD5, CHCHD7, CHCT1, CHD1, CHD1L, CHD2, CHD3, CHD4, CHD6, CHD7, CHD8, CHEK1, CHEK2, CHERP, CHFR, CHGA, CHGB, CHI3L2, CHIC1,
CHIC2, CHIT1, CHKA, CHKB, CHLSN, CHM, CHML, CHMP1A, CHMP1B, CHMP2A, CHMP3, CHMP4A, CHMP4B, CHMP4C, CHMP6, CHMP7, CHORDC1, CHP1, CHPF, CHPF2, CHRAC1, CHRDL2, CHRM1, CHRNA1, CHRNA7,
CHRND, CHST11, CHST12, CHST14, CHST3, CHST4, CHST6, CHST7, CHSY1, CHTF18, CHTOP, CHUK, CHURC1, CHURC1-FNTB, CIAO1, CIAO2A, CIAO3, CIAPIN1, CIART, CIB1, CIB3, CIB4, CIC, CIDEB, CIDEC,
CIITA, CILK1, CILP2, CIMAP1C, CIMIP5, CINP, CIP2A, CIPC, CIRBP, CISD1, CISD2, CIT, CITED1, CITED2, CITED4, CIZ1, CKAP2, CKAP5, CKB, CKLF, CKLF-CMTM1, CKS1B, CKS2, CLASP1, CLASP2,
CLASRP, CLCC1, CLCF1, CLCN2, CLCN3, CLCN4, CLCN7, CLDN1, CLDN12, CLDN14, CLDN16, CLDN3, CLDN6, CLDN7, CLDND1, CLDND2, CLEC16A, CLEC17A, CLEC1B, CLEC2D, CLEC4C, CLEC7A, CLECL1, CLHC1, CLIC1,
CLIC2, CLIC4, CLIC5, CLINT1, CLIP1, CLK1, CLK2, CLK3, CLK4, CLMN, CLMP, CLN3, CLN5, CLN6, CLN8, CLNS1A, CLOCK, CLP1, CLPB, CLPP, CLPTM1, CLPTM1L, CLPX, CLSPN, CLSTN1,
CLSTN2, CLSTN3, CLTA, CLTB, CLTC, CLTCL1, CLU, CLUH, CLUL1, CLYBL, CMBL, CMC1, CMC2, CMC4, CMSS1, CMTR1, CMTR2, CNBD2, CNBP, CNDP1, CNDP2, CNGA1, CNIH1, CNIH2, CNIH3,
CNKSR1, CNKSR3, CNN1, CNN2, CNN3, CNNM2, CNNM3, CNNM4, CNOT1, CNOT10, CNOT11, CNOT12, CNOT2, CNOT3, CNOT6, CNOT6L, CNOT7, CNOT8, CNOT9, CNP, CNPPD1, CNPY1, CNPY2, CNPY3, CNPY4,
CNR1, CNST, CNTD1, CNTFR, CNTLN, CNTNAP2, CNTNAP5, CNTRL, CNTROB, COA1, COA3, COA4, COA5, COA6, COA7, COA8, COASY, COBLL1, COCH, COG1, COG2, COG3, COG4, COG5, COG6,
COG7, COG8, COIL, COL16A1, COL19A1, COL20A1, COL22A1, COL23A1, COL24A1, COL26A1, COL4A2, COL4A5, COL4A6, COL5A1, COL6A1, COL7A1, COL8A1, COL9A1, COL9A3, COLEC12, COLGALT1, COLGALT2, COMMD1, COMMD2, COMMD4,
COMMD5, COMMD6, COMMD8, COMMD9, COMTD1, COP1, COPA, COPB1, COPB2, COPE, COPG1, COPRS, COPS2, COPS3, COPS4, COPS5, COPS6, COPS7A, COPS7B, COPS8, COPZ1, COQ10A, COQ10B, COQ2, COQ3,
COQ4, COQ5, COQ6, COQ7, COQ8A, COQ8B, COQ9, CORO1B, CORO1C, CORO2A, CORO7, COTL1, COX11, COX14, COX15, COX16, COX17, COX18, COX19, COX20, COX4I1, COX5A, COX5B, COX6A1, COX6B1,
COX6C, COX7A2, COX7A2L, COX7B, COX7C, COX8A, COXFA4, COXFA4L3, CP, CPA5, CPAP, CPB1, CPD, CPEB1, CPEB2, CPEB3, CPEB4, CPED1, CPLANE1, CPLX1, CPLX2, CPM, CPNE1, CPNE2, CPNE3,
CPNE6, CPNE7, CPNE8, CPOX, CPS1, CPSF1, CPSF2, CPSF3, CPSF4, CPSF6, CPT1A, CPT1B, CPT1C, CPVL, CR2, CRABP2, CRACD, CRACR2B, CRADD, CRAMP1, CRAT, CRB2, CRB3, CRBN, CRCP,
CREB1, CREB3, CREB3L2, CREB3L4, CREB5, CREBBP, CREBL2, CREBRF, CREBZF, CRELD1, CREM, CRH, CRIP1, CRIP3, CRIPAK, CRIPT, CRIPTO, CRISPLD2, CRK, CRKL, CRLF1, CRLF2, CRLS1, CRNKL1, CROCC,
CRTAM, CRTC1, CRTC2, CRY1, CRYAB, CRYBA2, CRYBG1, CRYBG2, CRYBG3, CRYGS, CRYM, CRYZL1, CS, CSAD, CSAG1, CSDE1, CSE1L, CSF1R, CSF2RB, CSF3, CSF3R, CSK, CSKMT, CSMD1, CSMD2,
CSMD3, CSNK1A1, CSNK1D, CSNK1E, CSNK1G1, CSNK1G2, CSNK1G3, CSNK2A1, CSNK2A2, CSNK2B, CSPG4, CSPG5, CSPP1, CSRNP1, CSRNP2, CSRNP3, CSRP1, CSRP2, CSTA, CSTF1, CSTF2, CSTF2T, CSTF3, CSTPP1, CTBP2,
CTBS, CTC1, CTCF, CTDNEP1, CTDP1, CTDSP1, CTDSP2, CTDSPL, CTDSPL2, CTH, CTHRC1, CTIF, CTLA4, CTNNA1, CTNNA2, CTNNA3, CTNNAL1, CTNNB1, CTNNBIP1, CTNNBL1, CTNND1, CTNND2, CTPS1, CTPS2, CTR9,
CTRB1, CTSA, CTSB, CTSC, CTSH, CTSL, CTSS, CTSZ, CTTN, CTTNBP2, CTTNBP2NL, CTU2, CTXN1, CTXN2, CUEDC1, CUEDC2, CUL2, CUL3, CUL4A, CUL4B, CUL7, CUL9, CUTA, CUTC, CUX1,
CUX2, CWC15, CWC22, CWC25, CWC27, CWF19L1, CWF19L2, CXCL10, CXCL11, CXCL16, CXCL2, CXCL3, CXCL5, CXCR3, CXCR4, CXCR6, CXorf38, CXorf66, CXXC1, CXXC4, CXXC5, CYB561, CYB561A3, CYB561D1, CYB561D2,
CYB5A, CYB5B, CYB5D1, CYB5D2, CYB5R2, CYB5R3, CYB5R4, CYB5R5, CYBA, CYBC1, CYBRD1, CYC1, CYCS, CYFIP1, CYFIP2, CYLC1, CYLC2, CYLD, CYP11B1, CYP11B2, CYP1B1, CYP20A1, CYP26A1, CYP2A6, CYP2C8,
CYP2J2, CYP2R1, CYP2S1, CYP2U1, CYP39A1, CYP3A7, CYP46A1, CYP4B1, CYP4F11, CYP4F12, CYP4F3, CYP4V2, CYP51A1, CYREN, CYRIA, CYRIB, CYS1, CYSRT1, CYSTM1, CYTH1, CYTH2, CYTH4, CYTIP, CZIB, DAAM1,
DAAM2, DAB1, DAB2, DACH1, DACT1, DAD1, DAG1, DAGLB, DALRD3, DAP, DAPK1, DAPK3, DAPP1, DARS1, DARS2, DAXX, DAZAP1, DAZAP2, DAZL, DBF4B, DBI, DBNDD1, DBNDD2, DBNL, DBP,
DBR1, DBT, DBX1, DCAF1, DCAF11, DCAF12, DCAF13, DCAF15, DCAF16, DCAF17, DCAF5, DCAF6, DCAF7, DCAF8, DCAKD, DCBLD1, DCBLD2, DCC, DCDC2, DCLRE1A, DCLRE1B, DCLRE1C, DCP1A, DCP1B, DCP2,
DCPH1, DCTD, DCTN1, DCTN2, DCTN3, DCTN4, DCTN5, DCTN6, DCTPP1, DCUN1D1, DCUN1D2, DCUN1D3, DCUN1D4, DCUN1D5, DCXR, DDA1, DDAH1, DDAH2, DDB1, DDB2, DDHD1, DDI2, DDIT3, DDIT4, DDR1,
DDR2, DDX1, DDX10, DDX11, DDX17, DDX18, DDX19A, DDX19B, DDX21, DDX23, DDX24, DDX27, DDX28, DDX39A, DDX39B, DDX3X, DDX41, DDX42, DDX43, DDX46, DDX47, DDX49, DDX5, DDX50, DDX51,
DDX52, DDX54, DDX55, DDX56, DDX59, DDX6, DDX60, DDX60L, DEAF1, DECR1, DECR2, DEDD, DEDD2, DEF6, DEF8, DEFB116, DEGS1, DEK, DELE1, DEMA1, DENND1A, DENND1B, DENND1C, DENND2A, DENND2B,
DENND2D, DENND3, DENND4A, DENND4B, DENND4C, DENND5A, DENND6A, DENND6B, DENR, DEPDC1, DEPDC1B, DEPDC4, DEPDC5, DEPDC7, DERA, DERL1, DERL2, DERL3, DESI1, DESI2, DET1, DEXI, DFFA, DFFB, DGAT1,
DGCR6L, DGCR8, DGKA, DGKD, DGKG, DGKH, DGKI, DGKZ, DGLUCY, DGUOK, DHCR24, DHCR7, DHDDS, DHDH, DHFR, DHFR2, DHODH, DHPS, DHRS1, DHRS12, DHRS13, DHRS3, DHRS4L2, DHRS7, DHRS7C,
DHRS9, DHRSX, DHTKD1, DHX15, DHX16, DHX29, DHX33, DHX34, DHX35, DHX36, DHX37, DHX40, DHX57, DHX58, DHX8, DHX9, DIABLO, DIAPH1, DIAPH3, DICER1, DIDO1, DIMT1, DIO1, DIO2, DIP2A,
DIP2B, DIPK1A, DIPK2A, DIS3, DIS3L2, DISC1, DISP1, DISP3, DIXDC1, DKFZp434P228, DKK1, DKK2, DKKL1, DLAT, DLD, DLEU1, DLG2, DLG3, DLG4, DLG5, DLGAP1, DLGAP2, DLGAP4, DLGAP5, DLL4,
DLST, DLX1, DLX2, DLX4, DLX6, DMAC2, DMAC2L, DMAP1, DMC1, DMD, DMGDH, DMKN, DMPK, DMRT1, DMRT2, DMTF1, DMWD, DMXL1, DMXL2, DNA2, DNAAF1, DNAAF10, DNAAF11, DNAAF19, DNAAF3,
DNAAF5, DNAH10, DNAH11, DNAH12, DNAH14, DNAH17, DNAH2, DNAH9, DNAI1, DNAI3, DNAI4, DNAI7, DNAJA1, DNAJA2, DNAJA3, DNAJA4, DNAJB1, DNAJB11, DNAJB12, DNAJB13, DNAJB14, DNAJB2, DNAJB4, DNAJB5, DNAJB6,
DNAJB8, DNAJB9, DNAJC1, DNAJC10, DNAJC11, DNAJC13, DNAJC14, DNAJC16, DNAJC17, DNAJC18, DNAJC19, DNAJC2, DNAJC21, DNAJC24, DNAJC25, DNAJC25-GNG10, DNAJC27, DNAJC28, DNAJC3, DNAJC30, DNAJC4, DNAJC5, DNAJC6, DNAJC7, DNAL1,
DNASE1L3, DNASE2, DNER, DNHD1, DNLZ, DNM1, DNM1L, DNM2, DNM3, DNMT1, DNMT3A, DNMT3B, DNPEP, DNPH1, DNTTIP1, DNTTIP2, DOC2A, DOCK10, DOCK2, DOCK4, DOCK5, DOCK6, DOCK7, DOCK8, DOCK8-AS1,
DOCK9, DOHH, DOK1, DOK2, DOLK, DOLPP1, DONSON, DOP1A, DOT1L, DPCD, DPF2, DPF3, DPH1, DPH3, DPH5, DPH6, DPH7, DPM1, DPM2, DPP3, DPP4, DPP6, DPP8, DPP9, DPPA2,
DPPA4, DPY19L1, DPY19L3, DPY19L4, DPY30, DPYSL2, DPYSL5, DQX1, DR1, DRAM1, DRAM2, DRAP1, DRAXIN, DRC10, DRC12, DRC3, DRC4, DRC5, DRC8, DRC9, DRD3, DRG1, DRG2, DROSHA, DSCAML1,
DSCC1, DSE, DSG3, DSN1, DSP, DST, DSTN, DSTYK, DTD1, DTD2, DTL, DTNA, DTNB, DTWD1, DTX1, DTX3, DTX4, DTYMK, DUOX1, DUS1L, DUS2, DUS3L, DUS4L, DUSP1, DUSP10,
DUSP11, DUSP12, DUSP13B, DUSP16, DUSP18, DUSP19, DUSP2, DUSP22, DUSP23, DUSP28, DUSP3, DUSP4, DUSP5, DUSP6, DUSP8, DUT, DVL2, DVL3, DXO, DYM, DYNC1I2, DYNC1LI1, DYNC1LI2, DYNC2H1, DYNC2I1,
DYNC2I2, DYNLL1, DYNLL2, DYNLRB1, DYNLRB2, DYNLT1, DYNLT2, DYNLT2B, DYNLT3, DYNLT4, DYRK1A, DYRK3, DYRK4, DYSF, DZANK1, DZIP1L, DZIP3, E2F2, E2F3, E2F4, E2F5, E2F6, E2F7, E4F1, EAF1,
EAF2, EAPP, EARS2, EBAG9, EBF1, EBI3, EBNA1BP2, EBP, EBPL, ECD, ECE1, ECE2, ECH1, ECHDC1, ECHDC2, ECI1, ECI2, ECM2, ECPAS, ECSIT, ECT2, EDA, EDC3, EDC4, EDDM3B,
EDEM2, EDRF1, EEA1, EED, EEF1A1, EEF1AKMT2, EEF1AKMT3, EEF1AKMT4, EEF1AKMT4-ECE2, EEF1B2, EEF1D, EEF1E1, EEF1E1-BLOC1S5, EEF1G, EEF2, EEF2K, EEFSEC, EEIG2, EFCAB11, EFCAB13, EFCAB14, EFCAB5, EFCAB6, EFCAB7, EFEMP2,
EFHB, EFHC1, EFHD2, EFL1, EFNA1, EFNA3, EFNA4, EFNA5, EFNB2, EFNB3, EFTUD2, EGF, EGLN2, EGLN3, EGR1, EGR2, EGR3, EGR4, EHBP1, EHBP1L1, EHD1, EHD2, EHD3, EHD4, EHF
